# TG(20:4(5Z,8Z,11Z,14Z)/18:0/20:4(5Z,8Z,11Z,14Z))

Organism: Homo sapiens
Source: Harmonizome dataset HMDB Metabolites of Enzymes
Set type: metabolite
Association: protein-metabolite associations by manual literature curation
Measurement: association by literature curation

Genes (34):
APOA1, APOA4, APOA5, APOB, APOC3, APOE, CD36, CEL, CES1, CETP, CPT1A, CPT1B, CPT2, DGAT1, DGAT2, LIPA, LIPC, LIPE, LIPF, LIPG, LPL, MGLL, MOGAT1, MOGAT2, MOGAT3,
MTTP, P4HB, PLB1, PNLIP, PNLIPRP1, PNLIPRP2, PNPLA3, PNPLA4, SLC27A1

Link: http://www.hmdb.ca/metabolites/HMDB54045
